FABP2 (Homo sapiens): relations recorded in MSigDB transcription factor motif sets

FABP2 has its expression controlled by GATA1; GATA6; HNF4A; MECOM; POU6F1.